HCP5 (HLA complex P5)
Homo sapiens, LncTarD

Positively regulated targets (17):
- BIRC3 (baculoviral IAP repeat containing 3): Breast cancer, ceRNA(miR-219a-5p), cell proliferation(+);apoptosis process(-);cell growth(+); PMID 31215169
- CDK8 (cyclin dependent kinase 8): Pancreatic cancer, ceRNA(miR-140-5p), cancer progression(+); PMID 32407143
- CEMIP (cell migration inducing hyaluronidase 1): Prostate cancer, ceRNA(miR-4656), cell proliferation(+);apoptosis process(-); PMID 31746434
- DNMT3A (DNA methyltransferase 3 alpha): Hepatocellular carcinoma, ceRNA(miR-29b-3p), cell proliferation(+);cell invasion(+);cell migration(+);apoptosis process(-);epithelial to mesenchymal transition(+); PMID 34148029
- EPHA7 (EPH receptor A7): Osteosarcoma, ceRNA(miR-101), cell proliferation(+);cell migration(+);cell invasion(+);apoptosis process(-); PMID 33439936
- EZH2 (enhancer of zeste 2 polycomb repressive complex 2 subunit): Skin squamous cell carcinoma, ceRNA(miR-138-5p), apoptosis process(-); PMID 34195851
- HMGA2 (high mobility group AT-hook 2): Kidney disease, ceRNA(miR-93-5p), AKT/mTOR signaling pathway(+);cell proliferation(+);fibrotic(+);inflammatory response(+); PMID 34187448
- MAPK1 (mitogen-activated protein kinase 1): Renal cell carcinoma, ceRNA(miR-214-3p), cell growth(-);cell metastasis(-); PMID 33380840
- MET (MET proto-oncogene, receptor tyrosine kinase): Diffuse large b-cell lymphoma, ceRNA(miR-27b-3p), cell proliferation(+);apoptosis process(-); PMID 33162801
- MSH5 (mutS homolog 5): Primary ovarian insufficiency, transcriptional regulation, DNA repair(+); PMID 32112110
- N-cadherin: Gastric cancer, cell viability(+);cell metastasis(+); PMID 32357145
- PFN1 (profilin 1): Colorectal cancer, ceRNA(miR-299-3p), cell migration(+);cell invasion(+);cell viability(+);apoptosis process(-); PMID 32606965
- PLAGL2 (PLAG1 like zinc finger 2): Multiple myeloma, ceRNA(miR-128-3p), WNT/beta-catenin/cyclin D1 signaling pathway(+);cancer progression(+); PMID 34331612
- PRC1 (protein regulator of cytokinesis 1): Ovarian cancer, ceRNA(miR-525-5p), cell proliferation(+);cell invasion(+);cell migration(+);epithelial to mesenchymal transition(+);WNT/beta-catenin signaling pathway(+); PMID 32511950
- SOX4 (SRY-box transcription factor 4): Oral squamous cell carcinoma, ceRNA(miR-140-5p), epithelial to mesenchymal transition(+);cell invasion(+);cell proliferation(+);cell migration(+); PMID 31849534
- Vimentin: Gastric cancer, cell viability(+);cell metastasis(+); PMID 32357145
- YBX1 (Y-box binding protein 1): Primary ovarian insufficiency, interact with protein, DNA repair(+); PMID 32112110

Negatively regulated targets (8):
- miR-27b-3p: Gastric cancer, cell viability(+);cell metastasis(+); PMID 32357145
- miR-128: Glioma, sponge, cell proliferation(+);radiosensitivity(+); PMID 33994812
- miR-128-3p: Anaplastic thyroid carcinoma, sponge, cell viability(+);apoptosis process(-); PMID 31102936
- PTEN (phosphatase and tensin homolog): Triple-negative breast cancer, chemoresistance(+);cell proliferation(-); PMID 31028999
- AP1G1 (adaptor related protein complex 1 subunit gamma 1): Colon cancer, cell proliferation(+);cell migration(+);PI3K/AKT signaling pathway(+); PMID 31002129
- MIR203A (microRNA 203a): Lung adenocarcinoma, sponge, cell growth(+);cell metastasis(+);epithelial to mesenchymal transition(+); PMID 31131047
- miR-29b-3p: Urinary bladder cancer, sponge, cell viability(+);cell migration(+);cell invasion(+); PMID 33235469
- miR-139-5p: Colorectal cancer, sponge, TNM stage(-);cell proliferation(-);cell metastasis(-); PMID 30899394
